GO term: fungal-type cell wall organization or biogenesis
Species: Saccharomyces cerevisiae S288C
Database: Gene Ontology annotations
Description: A process that results in the biosynthesis of constituent macromolecules, assembly, arrangement of constituent parts, or disassembly of a fungal-type cell wall.
Identifier: GO:0071852
Synonyms: fungal-type cell wall organisation or biogenesis
Parent terms: is a cell wall organization or biogenesis
Child terms with annotated genes: fungal-type cell wall biogenesis (80); fungal-type cell wall organization (184); fungal-type cell wall polysaccharide metabolic process (19)
Aspect: biological process
Evidence codes: IDA direct assay; IGI genetic interaction; IMP mutant phenotype

Genes annotated directly (6):
- PTC1 (type 2C protein phosphatase PTC1): involved in, IGI with BCK1 PMID:26546002; IGI with MKK1 PMID:26546002; IMP PMID:26546002
- CDC37 (Hsp90 co-chaperone CDC37): involved in, IMP PMID:17220467
- PTP3 (tyrosine protein phosphatase PTP3): involved in, IGI with PTP2 PMID:10523653
- MSG5 (tyrosine/serine/threonine protein phosphatase MSG5): involved in, IGI with SAC7 PMID:10625705; IMP PMID:10625705; IGI with MKK1 PMID:11923319; IDA PMID:14703512; 1 more
- PTP2 (tyrosine protein phosphatase PTP2): involved in, IGI with PTP3 PMID:10523653; IMP PMID:10523653
- NBP2 (adaptor protein NBP2): involved in, IMP PMID:22570491

Further genes annotated to more specific terms (206):
ACK1 ACT1 ADY3 AMA1 ARP2 BAR1 BGL2 BIT61 BPH1 CCW12 CCW14 CDA1 CDA2 CHS3 CHS5 CIS3 CMP2 CNA1 CRH1 CRR1 CSR2 CWH41 CWH43 CWP1 CWP2
DAN1 DAN4 DCW1 DFG5 DIT1 DIT2 DON1 DTR1 ECM33 ECM9 EMW1 END3 ERI1 EXG1 EXG2 FAT3 FKS1 FKS3 FLC1 FLC2 FMP45 GAA1 GAB1 GAS1 GAS2
GAS3 GAS4 GAS5 GIP1 GPI1 GPI14 GPI15 GPI16 GPI17 GPI18 GPI19 GPI2 GPI8 GSC2 GTB1 HKR1 HLR1 HPF1 HRD1 HSP150 INA1 IRC18 IRE1 IRS4 KAR2
KDX1 KIC1 KNH1 KRE1 KRE5 KRE6 KRE9 KTR6 KTR7 LDO16 LDS1 LDS2 LOH1 LRE1 LST8 MHP1 MID2 MKC7 MRX18 MSB2 MTL1 MUM3 MYO3 MYO5 NCA3
NCW2 OSW1 OSW2 OSW7 PAU1 PAU10 PAU11 PAU12 PAU13 PAU14 PAU15 PAU16 PAU17 PAU18 PAU19 PAU2 PAU20 PAU21 PAU22 PAU23 PAU24 PAU3 PAU4 PAU5 PAU6
PAU8 PAU9 PBN1 PBR1 PFS1 PGA1 PHO85 PIR1 PIR3 PIR5 PKC1 PMT1 PMT2 PST1 PUN1 QDR1 QDR3 RHO1 RHO2 RIM101 RIM21 ROT1 ROT2 RPI1 RPS9A
RRT12 RRT8 SBE2 SBE22 SED1 SHE10 SIM1 SKG1 SKN1 SLG1 SLT2 SMI1 SMK1 SNF1 SOD1 SPI1 SPO73 SPO75 SPO77 SPR1 SPS1 SPS100 SPS2 SPS22 SPT14
SRL1 SSP1 SSP2 SUN4 SUR7 SVP26 SWM1 TAX4 TCO89 TEP1 TIP1 TIR1 TIR2 TIR3 TIR4 TOR1 TSC11 TUS1 UBC7 UTH1 UTR2 VPS54 WSC2 YNL194C YPS1
YPS3 YPS6 YPS7 YVH1 ZEO1 ZRG8
